# PMC8742931-12890 2022 1824 MOESM1 ESM.xlsx-Sheet1-SPIB SPIB

Organism: Homo sapiens
Source: Enrichr library Rummagene transcription factors
Set type: gene sets mined from supplementary tables of open-access papers
Resource: https://rummagene.com/

Genes (29):
- ANXA1 (annexin A1)
- C1QB (complement C1q B chain)
- CAPZA1 (capping actin protein of muscle Z-line subunit alpha 1)
- CD48 (CD48 molecule)
- CETN3 (centrin 3)
- CTBS (chitobiase)
- CXCL12 (C-X-C motif chemokine ligand 12)
- DGKH (diacylglycerol kinase eta)
- ETS1 (ETS proto-oncogene 1, transcription factor)
- FPR1 (formyl peptide receptor 1)
- FUT4 (fucosyltransferase 4)
- HLA-DOB (major histocompatibility complex, class II, DO beta)
- ICOSLG (inducible T cell costimulator ligand)
- IL10RB (interleukin 10 receptor subunit beta)
- IL12B (interleukin 12B)
- IL17RE (interleukin 17 receptor E)
- IL18BP (interleukin 18 binding protein)
- MAK (male germ cell associated kinase)
- MLST8 (MTOR associated protein MLST8)
- MMP12 (matrix metallopeptidase 12)
- PDE4B (phosphodiesterase 4B)
- PDIA4 (protein disulfide isomerase family A member 4)
- PKD2L2 (polycystin 2 like 2, transient receptor potential cation channel)
- PSMC4 (proteasome 26S subunit, ATPase 4)
- RNASE2 (ribonuclease A family member 2)
- RNASE3 (ribonuclease A family member 3)
- RUBCN (rubicon autophagy regulator)
- TNFRSF8 (TNF receptor superfamily member 8)
- TNFSF9 (TNF superfamily member 9)

Study: PMC8742931
